Organism: Homo sapiens
Source: Human Reference Atlas ASCT+B tables
Organ: allen brain
References: Siletti, Kimberly et al. 2022. "Transcriptomic diversity of cell types across the adult human brain." bioRxiv. https://doi.org/10.1101/2022.10.12.511898; https://doi.org/10.1101/2022.10.12.511898

Gene markers (4):
RP11-335E8.3 LINC00508 RP11-380P13.1 LINC02306

Cell type: ULIT_124, allen brain
Located in: cerebral cortex
